Organism: Canis lupus familiaris
Source: Gene Ontology annotations
Aspect: cellular component
Evidence codes: IBA biological aspect of ancestor; IEA electronic annotation

Genes annotated directly (1):
- VMA22: part of, IBA

Genes annotated directly: part of, IEA (9):
VMA12 ATP6V1G2 ATP6AP2 A0A8I3PF02 ATP6V0A1 ATP6V1F A0A8I3N6N7 ATP6V1G1 ATP6V1G3

Genes annotated directly: part of, IBA; IEA (5):
ATP6V0A2, ATP6V0A4, ATP6V0D1, ATP6V0D2, TCIRG1

Further genes annotated to more specific terms (16):
A0A8I3NAN5, A0A8I3PBP9, A0A8I3PSX8, ATP6AP1, ATP6V0C, ATP6V0E1, ATP6V1A, ATP6V1B2, ATP6V1C1, ATP6V1C2, ATP6V1D, ATP6V1E1, ATP6V1E2, ATP6V1H, LOC102152234, RNASEK

GO term: vacuolar proton-transporting V-type ATPase complex
A proton-transporting two-sector ATPase complex found in the vacuolar membrane, where it acts as a proton pump to mediate acidification of the vacuolar lumen.
Identifier: GO:0016471
Synonyms: vacuolar hydrogen-translocating V-type ATPase complex
Parent terms: is a proton-transporting V-type ATPase complex; part of vacuolar membrane
Child terms with annotated genes: vacuolar proton-transporting V-type ATPase, V0 domain (9); vacuolar proton-transporting V-type ATPase, V1 domain (13); lysosomal proton-transporting V-type ATPase complex (5)
